Organism: Homo sapiens
Source: Harmonizome dataset InterPro Predicted Protein Domain Annotations
Set type: protein domain
Association: protein-protein domain associations by sequence similarity to domain signatures
Measurement: association by computational motif search

Genes (64):
POLD1 ZNF862 CNOT7 REXO4 ESRP1 KRABD2 CNOT8 TOE1 AGO2 SRBD1 AGO3 POLG POLE NYNRIN PIWIL3 EXD3 ISG20 POLN RNASEH1 ERI3 PIWIL4 ZNF618 PARN REXO1 PRPF8
EXOSC10 POLQ ZBED1 ZBED11 SUPT6H ESRP2 GTF2IRD2 KIAA1586 ZBED5 PNLDC1 PAN2 ZBED4 RNASEH2A AGO4 TREX2 AEN ERI2 PIWIL2 ISG20L2 ZBED8L EXD2 GTF2IRD2B GIN1 THAP12 REV3L
AGO1 WRN ZMYM6 ERI1 ZBED8 ZBED6 POLA1 TEFM EXD1 PIWIL1 REXO2 ZMYM1 TREX1 SCAND3

Gene list: Ribonuclease H-like domain
Link: https://www.ebi.ac.uk/interpro/entry/IPR012337
